Disease: Digenic Alport syndrome
Species: Homo sapiens
Database: Orphanet rare diseases and associated genes
Identifier: ORPHA:653722
Parent terms: is a Alport syndrome

Associated genes (3):
- COL4A3 (collagen type IV alpha 3 chain): disease-causing germline mutation(s), PMID:5675912 PMID:34930753 PMID:35547199
- COL4A4 (collagen type IV alpha 4 chain): disease-causing germline mutation(s), PMID:5675912 PMID:34930753 PMID:35547199
- COL4A5 (collagen type IV alpha 5 chain): disease-causing germline mutation(s), PMID:5675912 PMID:34930753 PMID:35547199
